# Brain Stem Neoplasms, Primary

Organism: Homo sapiens
Source: DisGeNET, curated associations
Class: Neoplastic Process

Associated genes (4):
- CDK4 (cyclin dependent kinase 4): score 0.30; CTD; 1 papers
- CDK6 (cyclin dependent kinase 6): score 0.30; CTD; 1 papers
- CDKN2A (cyclin dependent kinase inhibitor 2A): score 0.30; CTD; 1 papers
- PPM1D (protein phosphatase, Mg2+/Mn2+ dependent 1D): score 0.30; CTD; 1 papers

UMLS: C0751886
